Organism: Homo sapiens
Source: TFLink, small- and large-scale evidence (part 1 of 4)

Targets (12729):
TNFSF9, HOOK3, AURKB, ABCF2, CLASP1, PLEKHA7, SH3BP1, DIO2, CCNG1, SAXO2, NOL3, CPAP, SYF2, ZFYVE16, CD3E, ZNF23, CASS4, PHYH, LAPTM5, LRRIQ3, TRMU, RPAP3, GOLGA6L22, MACO1, RABL2A,
FSIP1, MEIS2, BTAF1, CKAP5, SKOR1, SLC30A1, FUZ, SLFN5, CCR4, DZIP3, CCDC163, ZNF512, FUS, FAAP24, IL10RB, GLOD4, C5orf34, ZNF587, DLG4, CDCA5, RHEBL1, WWOX, LYRM7, DACT1, KRI1,
VPS26C, VPS33A, VILL, ZNF292, TRBC2, VMA21, FOXB1, H2BC18, CELF1, EPOR, RNASEH2A, APLP2, ATP5PO, C22orf46P, P3H3, TSPYL2, B3GNT6, PDP1, EPRS1, HOXB2, PTPRH, RAI1, AMHR2, PACSIN2, SPPL2A,
PARP16, MRPL50, TSC1, MT1A, LBX1, LPIN1, XYLT1, HAGHL, VKORC1L1, UNG, USP45, PTGES2, DOK1, PEAR1, PRKAR2A, TRAV39, COL5A1, CPSF3, STAT3, DYNC1LI2, SERPINB8, PDCD4, VPS28, PLEKHB2, KMT2E,
FBXO28, SHPRH, SURF1, ATIC, REL, METTL16, WNK1, BTG4, PPIB, MRNIP, H2AC6, B9D2, HSH2D, CITED2, TACC1, UBE3B, ACTL10, ZNF555, EHBP1, DCAF11, CHKB, MFSD2A, S100Z, PKP4, CCNT1,
EIF4G1, MAD1L1, HMGN5, TALDO1, ZNF471, TSC2, NUP62CL, KAT7, PSMD1, ZC3H12C, MRPL16, PDIA5, TBC1D8, PNPLA2, CNOT3, RPL21, GALNS, ZNF442, ZNF491, C2orf15, NSDHL, IGLJ7, GPN3, CEP78, MKKS,
SLC16A7, BEX5, PPP2R2B, TBC1D23, TASOR2, TRUB1, BCCIP, ZNF586, PLIN4, DNLZ, ATOX1, ZFY, TMEM143, SENP7, SOCS2, FCGR1A, BRWD1, ODF1, IL18BP, ZCCHC8, SLC9A6, CARS2, GSKIP, SAMD4A, TMEM115,
WDHD1, TEN1, SLC2A8, TRAJ2, ZNF619, XPO7, ZBTB40, XPNPEP3, MIA, CDK5RAP2, QPCTL, SUPT20H, AJM1, NUP37, TRAJ45, CUEDC2, ZNF782, TNFRSF10A, BDH1, PTPRG, NDUFV3, ANKRD31, ZNF606, SLC35D1, TRAJ26,
BMP1, LNPK, DOCK9, ZNF81, ELOVL1, PGRMC2, RCOR3, PORCN, TBX15, RPL35A, COX16, KLC4, PAK6, TOP2B, ANK1, RAB23, AIMP2, XAB2, FAF2, MRPS31, UBE2J1, TUFM, LRP3, PDE7B, PPP2R1A,
YWHAG, SERINC1, BATF2, CSF2RA, TCTN2, MMD, LSG1, KLHL12, ZNF700, DDI2, ZSWIM5, PRC1, CBR3, BZW2, TNS4, H2AC12, THG1L, NCAPD2, C16orf95, SFXN5, DIAPH1, TMEM222, ZC2HC1A, FBXW4, SPEF2,
ZDHHC6, DCTN3, TMEM200A, TRAJ47, CHD7, MAD2L1BP, ANKRD36C, WDR25, CEPT1, GPR176, DNASE1, RPL18A, IGLC7, STPG1, JKAMP, CREG1, NPL, ABHD8, P2RY12, CRTAP, FEZ1, ZBTB1, CSF1R, KDM7A, NUDT5,
PKD2, TTC28, HINT2, APLP1, SLC4A8, HMGXB3, SLC35F6, TICRR, EMC9, HNRNPL, E2F2, RB1, TMEM126B, NELFA, LRRC56, PGAP4, RANBP2, COMMD6, ALG10B, C1orf159, NRBP1, DAXX, CD244, CCT6A, SEMA4G,
LIN37, THOP1, USP10, ADGRE3, MARCHF7, CREB5, CEP72, PTPRCAP, AHSA2P, AJUBA, SLC30A9, TRIM16, RBFOX2, SPATA4, BTG3, PEX11B, ZNF765, DLGAP4, SRC, SFN, ZNF2, RHEX, PPCS, ATPAF1, FAM220A,
AFF4, MCTS1, HEXB, IRF7, ENOSF1, POLR1D, RBBP9, GNB4, NFKB1, HSPE1-MOB4, PDPK1, CCDC102A, TUBB2A, ERLIN1, C4orf36, ELOVL3, CRIPAK, MEX3B, ABCD2, FIBP, STX10, ZNF646, TRIM31, UNC119B, SRBD1,
DTWD1, PNPLA6, CDK19, TBX19, WDR62, LDAF1, SLC9A1, CLEC2B, COPRS, ARID1A, CHMP4B, TMEM50B, ETFA, LINC02914, TPST2, ZNF506, PRR19, ZPR1, HGSNAT, CDK8, PPIL6, EIF2B1, FREY1, CEACAM20, ZNF549,
VOPP1, IFI35, UQCC2, CD63, ITPRID2, POLR3D, RPL15, NDUFB7, MLYCD, TMX1, NUMB, NDUFAF6, PACC1, DHRS11, PXDN, TXN, NPIPB2, MYCBP2, MAN1A1, EIF2S2, RPS21, AIFM2, TRIM59, TNPO1, ZNF600,
XPR1, MKI67, BCL6B, RPL10A, KIAA0930, ETNK2, TOMM20, PRSS12, SRD5A3, TMEM45A, APPL1, SDHC, TMIGD2, COLEC11, PURG, SDHD, REEP6, GUF1, ABCA7, PHF7, PPOX, LIPG, TRAPPC14, GEMIN8, VAPB,
POLN, RPL30, HEBP1, UNKL, TYR, RAD51D, LSM3, CTNS, NUDT15, MIDN, CDT1, UNC93B1, RBMS2, ZNF439, EID2, TANK, RADIL, RAB1B, UBOX5, RNF166, FUOM, ZFR, ZNF772, SEPTIN6, MPP2,
TNRC6A, VPS35L, VPS13A, GPR137, TMEM144, DHX33, ENGASE, PTBP3, RPS14, IDH3A, MC4R, TDG, ARHGAP21, SLC35G6, SMUG1, P2RY8, AHR, NNT, ZNF665, NLK, RAB12, VPS52, PROKR1, EFR3B, MAPRE3,
PGPEP1, AKAP10, SCO2, AP4B1, PIWIL4, ISL2, RAB4A, PHOSPHO2, MEX3C, ARMCX2, MRPS34, MTX1, POLR1B, TMED9, UBE2I, SLC7A6, GCC1, CTRB1, CTSZ, RSPRY1, MAP2K7, APBB1, TRIM56, TAF4B, SLC45A4,
SIL1, ARMH4, CEP250, DNAJC4, ZNF714, UBR5, YWHAB, KDM3B, WDR74, STK36, ORC6, TTF2, LPXN, CLBA1, ERCC5, KIN, ARCN1, PPT2, ATP6V0B, TRIM68, LY96, EIF4G2, ARAP2, SOHLH2, SYNGR2,
RHOB, SPRING, C7orf25, PTPN13, LDAH, WDR82, ABI2, ISM2, FAT2, RPAIN, CEMIP2, TRIM4, FREM1, ABHD3, NFASC, KPNA1, FAM110A, GPR87, RUMY2, CERK, NCOA1, COL20A1, IFT52, EXOC2, MAN2A2,
SLC35C1, TEX30, XBP1, PGRMC1, RNF146, BTN3A2, RNF223, ESR2, TJP3, EHD1, LARP1B, SHMT1, POLR1A, IQUB, VCF1, HSD11B1L, ANKRD28, SMG1, UQCRB, MTF2, VPS11, APC, MGMT, PSMC2, BTBD1,
USP7, EIF3M, SLC38A5, TRAK1, EOLA1, EPS15, EIF4E, MRPL51, DIPK1B, LDB1, ITGA9, REXO4, RFXAP, UPP1, KLHL18, ZSWIM6, EIF2B5, CLN3, DPY19L4, TEPSIN, SPATA24, ASNS, SLC71A3P, AK7, DNMT3B,
RBM34, AKR7A2, EHD4, PDE6G, HCN2, COA7, CRKL, ACTMAP, MBTPS1, PRMT1, DPH1, LRRC8B, FUT8, ACVR1B, TRAPPC2B, DLG1, GPR180, HDAC3, CBLL1, THOC6, SLC6A20, MMP24OS, NOC4L, CTSV, SLAIN2,
NEMP2, MARVELD1, TIPE1, PLEKHN1, EPB41, TMEM69, PPP2R3B, ZNF382, C1orf105, SLC7A10, ATAD3A, KCNMB4, RIPK2, HEATR5A, CNKSR3, KLHL8, ZNF20, DENND3, PLSCR1, ZNF282, GLE1, STOX1, PERP, PKMYT1, UNC5CL,
AFF3, TUT4, C6orf62, MALSU1, ANKRD52, BEGAIN, HEBP2, HDDC2, ZFP36L2, NEFM, TAFA2, NDUFS8, FTO, LPIN2, SEMA3A, GBP4, CERS6, THOC1, H6PD, TEX264, LRRD1, ABHD17B, WDR83OS, CALY, TMEM230,
NTAN1, SOS2, BAG6, ATG9A, CZIB, P4HA1, CCDC88B, HSPA8, SEC22B, ZFP64, CD96, SLC10A5, AKIRIN2, STX4, PROCA1, TSC22D3, DBP, NDUFC2-KCTD14, CASP9, RXRB, FAM133B, GALNT2, SNAPC4, ACHE, CHST2,
ZNF28, ZNF45, CBX7, GKAP1, CEBPB, LAMTOR2, BATF, PCNA, SOX5, ABITRAM, MEX3D, CCS, NEK6, WDR24, ACTR3C, CD82, PPIL2, CENPK, RNF6, SIVA1, ITGB4, GAD1, IFFO2, QTMAN, PTGR3,
QTGAL, GPLD1, PRF1, AKAP13, UBL4A, TOR1B, HK1, SLC25A3, MORF4L2, TIMMDC1, GCA, KANSL1L, NT5E, MAB21L4, VRTN, NIM1K, VWA5A, TRAPPC6A, MTRES1, HEATR1, RAB29, FERRY3, SMIM30, RIC1, PAAT,
DNAH7, COX15, OR10S1, CD80, COMMD10, NAGA, POLR2L, CDK4, COX6B1, ZNF155, YJU2B, MARF1, VTN, VWA7, ZBTB20, GPR21, NDUFS3, SLC27A2, ZNF561, H2AC25, DNAH10, SMIM33, CXCL8, PTPRC, MTG2,
GTF3A, NXN, ELP5, CCDC82, PNPT1, ZNF219, CD8A, UBAC1, MARVELD3, ITPA, SLC2A4, GIMAP2, PDCD1LG2, PCCB, MIEN1, DOCK7, SPIRE2, EIF2A, FHIP1A, FABP5, PFN1, RNGTT, VIPR1, TNFRSF18, ATP5F1A,
WDR1, CRABP2, MRPL42, KLF4, EEF2KMT, MRPS18C, SAFB, DHRS9, MIB1, RERE, PTPN18, CNKSR1, PPARA, PPP1R12A, DPH3, ADPGK, PPP1R14B, RAB11B, EIF2B3, COX20, TPI1, EEA1, SLCO4A1, TCP11, PLAC8,
USP2, SYPL1, PRPF31, EGR3, PEX1, ZFAND3, HSPB6, PRPF39, LRRN3, TANC1, PIK3R1, SUV39H1, INTS11, MFGE8, CATSPERG, UBB, ZNF565, CPSF1, ACSF2, IL15RA, OGFR, HSF4, METTL27, ZNF235, IL26,
PGS1, QNG1, ZNF189, FAM227B, CYP19A1, LMO4, PPFIA1, KCNIP3, PYM1, BRAF, ARFRP1, STAT5A, SELENOH, HES7, IDNK, ZUP1, SIAE, SERPINE1, ATXN1, GRAMD4, HSPH1, ULK1, STAB1, SLURP1, CDCA8,
MRPL4, ADSL, USP20, DDX54, TSLIG2, MIER1, KCTD13, DLX1, PACRG, NELFCD, NKAPD1, CNOT11, BIN1, BSN, TIMP1, CACNA1F, CNOT9, GGNBP2, TMEM38B, SMIM10L2B, HIVEP3, COXFA4L3, DOCK3, RANGAP1, BLOC1S5-TXNDC5,
JAG2, UAP1L1, GK5, KIF5A, GATA2, SLC39A8, TMPRSS11D, DDX18, JPT1, RPL17, DNAJB9, GJA3, VPS8, UBA7, PER2, ZNF253, H2BC26, NOC2L, ECD, CBR4, LSM5, STX11, BEX3, ATP7B, MAGI3,
ALG9, SFT2D2, MED1, TMEM120A, CXADR, MARCHF3, KCNAB3, CERS4, RPLP0, MYO1D, SKA2, VAC14, EFCAB6, SMAD4, CUL9, PCID2, RNF207, CARS1, SPSB1, PGAP3, KCNH4, NOP58, TRIB1, MAN2C1, OLFML3,
TRAV18, DECR2, CEP20, HLA-DPB1, KRIT1, STIM1, GZMA, RABGAP1L, AS3MT, GORAB, ZBTB2, GLB1L, ZNF583, TSGA10, NOTCH1, FAHD1, NDUFA5, CYBC1, CES2, CYTH3, NRP1, BAG4, FOXN1, TRIP11, MORN3,
BIRC2, SREK1, DAPK3, RNFT2, RAP1GDS1, RRAGA, C1QBP, SLC2A4RG, PIK3CA, SCO1, KCNQ1, SLC46A1, FAM20A, PNPLA7, NCEH1, UBC, POM121, TOM1L2, RALGAPA1, WNT1, IKZF5, KATNIP, HSPA2, ESRRA, RNF125,
RPRD1A, SPIN2B, MCMDC2, LARS2, ZNRD2, ERO1B, ZNF177, PERCC1, DBI, SLC7A1, CRLF3, TNFRSF10C, BORCS7-ASMT, ACYP1, MAP4K5, TIMM8B, EIF3K, LIPC, CIDEB, EXOC5, NDUFAF1, UBXN11, BIK, NLRP6, LY6G6C,
CXCL2, IGF2BP3, TTC13, ALAS1, CHORDC1, LIMS2, PDZD11, ZNF404, ARL2BP, MAPDA, CASP7, PNPLA8, ZNF808, PLAAT4, TRIAP1, CSTPP1, FAM78A, NDUFB2, PALM, BFSP1, ASMTL, RCOR1, ACLY, SPRY4, ZNF581,
TGDS, DXO, TDRKH, SACS, UBXN8, STIM2, CPNE7, POU2F3, CIB2, FAM219B, HABP4, NUDT4B, FAM32A, DDX60, OXR1, NDUFAF3, SCAMP2, MYL6, DRC3, CPXM1, ZNF718, HAS3, UBE2D4, TMEM11, RBIS,
OGN, TRAJ46, ZNF875, CXCR5, LDHB, SVIL, PPP4R2, C21orf58, SYNGAP1, CPTP, ATG5, LBX2, SAG, CLYBL, MST1, CPEB4, LENG8, DNAJB1, BCKDK, CHAF1B, DHCR24, WDR87, UFSP1, TMEM238, MRRF,
AP5M1, TET2, CDNF, ANKHD1, CNOT7, ZNF283, SNRNP35, VBP1, TXK, URB1, CD22, SLC25A43, AKR1A1, TOP3B, PLCB3, RIOK3, TIMM8A, RRAS, ARMCX1, OSBPL6, ZNF213, IL4I1, BCL11B, ABCG2, ACSS2,
DHX34, MPC1, TIGD3, SULT1B1, SGO1, FOXRED2, ETS2, LMF2, C5orf47, KRT6C, CCDC191, TAMALIN, CHRM4, ZNF543, CPT1C, ALG3, NEK8, TMPPE, NOP14, CCDC120, STMN3, THOC3, RNASEH2C, BTF3L4, COPS3,
C15orf40, GPR174, SP3, MAGI2, RIOX1, TES, ECI2, CTRL, ATP13A1, TBC1D31, SLC20A1, SCAPER, ZNF415, GNAT2, SSR4, TAFA3, CARMIL2, ZNF350, ZNG1E, SYNE1, PIN4, NEXN, TMEM64, CLEC12A, RAB13,
ARHGAP4, TNS3, PLXNA2, ARHGEF40, ARMC2, USP39, C19orf53, ERGIC1, SUMO2, ZC4H2, INTS8, OPN3, UBE4A, LDOC1, B4GALT4, RPL7, ZBED8, RIMKLA, GUK1, C4orf46, MSANTD3, AURKAIP1, CALM2, STXBP5, DEF8,
IMP4, CLHC1, RALBP1, ZMYND12, R3HCC1, EHMT1, LAMC1, HTATSF1, TEX10, TMEM258, SLC29A3, ACTR1A, RNF141, ZKSCAN1, PLCL2, INIP, RRP1, RNF138, LEO1, ADORA2A, TSPYL1, GPR61, SLC35F5, GHITM, DYNLL1,
CDC37, PYHIN1, L3MBTL1, TRAV21, ZFP14, HINFP, NDUFAF5, KAT6A, PIK3R5, TTC21A, RPAP2, DLST, ALDH1A2, NIN, ZMAT2, LDLRAD4, MXD1, PIK3R4, CLIP1, ODAD1, HES2, ABHD14A, CASP8, MTURN, TMED1,
ZNF717, C2CD5, GCC2, YEATS2, TTC27, CDC42EP3, DCTN1, TIMM10, MRGPRX2, CD59, TSG101, SUV39H2, HYCC1, UTP3, KDM4A, PI4KB, MAFF, ZFP91-CNTF, CCL20, PROSER1, NR4A3, ANKRD12, IRF6, GSTK1, NOMO2,
PDCD6IP, CACNA1S, GPATCH4, SLC22A5, DNAJC14, TNIP1, PTCD2, STYK1, POLR1G, PIK3IP1, CENPH, ANAPC7, MAP9, THEM6, KIAA0513, S100B, MATCAP2, ATXN1L, RNF24, MCM7, ZNF77, GYS1, LYPD6B, PDHB, AP3M2,
PABIR2, MLF2, PAIP2B, BCAS3, KDSR, ZNF518A, RNF2, TLE3, DGAT2, DOT1L, PSME4, FSHB, IL5RA, PCBP2, ZNF8, GTSE1, GLCE, IFNGR2, MIMS2, ATP2B4, NCBP2AS2, BEND3, PIAS4, SP1, IFI6,
NAV1, C17orf113, IFT56, ERAP2, AKR1C3, TEX22, FUT7, TRAJ14, ARMCX4, MIS18A, TMEM266, KYAT3, SETD6, WDR54, GPHRB, GON7, FXYD1, NFYC, C12orf43, PLPP5, PSIP1, P4HB, AMDHD2, ATP6AP1, TRAPPC5,
RASAL1, ZFYVE26, SLC15A3, NPC1, COL6A2, MFSD8, UBTD1, RNF114, ZNF74, DRAM2, CCDC142, IL9R, SPTY2D1, ZNF493, SIRT2, PSMB2, MUTYH, PRDX1, RNF145, GALNT5, NRXN1, R3HDM4, LBHD1, PES1, ZNF738,
GABARAPL1, SLC29A1, CCDC125, ZNF585B, WDR59, INTS12, BCL2L13, HEATR3, ACSL1, KCTD15, ANAPC15, TCN2, NEU1, GEMIN2, NTRK2, WTAP, RARS1, LYN, MICU1, FMNL3, ZNF496, TNFSF14, BBS12, CELF2, APOBR,
HRAS, TRAV8-3, REPS1, LRRC73, ZNF653, CYP2J2, RRN3, ESYT3, SF3A3, RPS28, TMEM139, LAT2, MND1, SEC61B, GPATCH3, KIF27, SLC12A8, ABHD16B, HIBCH, TEKT3, HEG1, LNP1, GFM1, CTNNB1, USHBP1,
HMGN2, CEP104, H2BC4, TRIM24, MYD88, GIMAP8, GNG3, POLDIP2, PIDD1, LRCH4, CCDC167, UTP14A, CD37, METAP1D, PANK3, THTPA, TMEM67, ZNF229, PDPR, DDX25, BRF1, SVIP, CSDE1, CD48, B3GNT5,
KDM1A, DCPH1, ZNF254, ZNF395, KANSL1, PCBP3, TMEM39A, RUFY4, COG8, KLF16, INPP5B, ABHD14A-ACY1, PCDH9, ZNF880, SNRPA, PHOX2A, AP1S3, ZNF774, STK24, GOLGA4, FZD2, GSTM3, PSMD10, CFAP20DC, HCLS1,
CA8, KIAA0040, SDC4, CTH, NSMCE3, ADAT3, HAMP, ZNF34, UTP25, CCL3, CNN3, U2SURP, GGA1, APOBEC3D, DCBLD1, MAP3K11, PCTP, HSPA9, HOOK2, POLR2F, PCSK7, DAZAP1, ZNF669, DOCK10, PTPN11,
DPM3, NT5M, KCND1, EIF5, SOST, FAM162A, TACR1, PTPN12, HNRNPR, AMDHD1, CHRM3, UBE2E1, FBXO47, KBTBD6, ARID5A, BUD31, GIMAP5, GPC2, CXCR1, PPP1CA, RPL19, MPDU1, ULBP2, RNF181, SRD5A1,
GPS2, CORO1B, BBOF1, SLC67A1, RAB3B, CORO7-PAM16, MTHFS, FCMR, IRGM, TYW3, NUTM1, E2F1, AARS1, SLC30A5, PLEK, ACBD7, DDHD1, SLC39A2, TMIE, ORAI1, NUP43, IFNLR1, GTF3C5, PLB1, SMPD4,
CRIP1, MOGS, BPHL, SUPV3L1, CBY3, CHTF8, PSMA3, INTS7, TAF5L, SIRPB1, BLZF1, RFX5, NAAA, PGAM1, RAB28, BANK1, DLAT, MACROH2A1, TPR, PRXL2A, HEY1, OTUB1, IFT57, DCAF10, GPR155,
CCR10, NUFIP2, CPQ, ADAR, PCNT, PRPF38A, POLB, IL32, MAP3K2, DHTKD1, ZDHHC4, COXFA4, CHMP1B, CMIP, IL21R, FKBP4, NDUFA3, TAF12, IQGAP2, FKBP1B, VRK2, JMY, COPE, HDAC7, ACOT2,
CXorf65, PIR, SNAP29, UCKL1, SNAPC1, MORN2, MAN2B2, SFT2D3, PLD4, ZNF530, AP3B2, CDHR2, THEMIS2, RPS13, NCBP2, ACO1, TUFT1, IL22, CCDC181, OSR2, LIPA, RNF19A, DGKD, IFT38, F8,
ADARB1, ZNF451, ZBED3, ZNF699, MAN2B1, NLN, RPP38, RPS26, GRB10, TEX52, DPF2, TMEM106B, ZNHIT3, NMI, KLHL5, CACYBP, ARMC3, CCDC87, DTD2, NUDT1, CCDC88C, ACAP2, PDCD10, DLGAP5, SKIC2,
POU3F1, ARHGAP18, CBX8, POLG, FAM131A, G0S2, PSAT1, EFEMP2, GPR108, NGRN, HP1BP3, CNOT6L, SLC9B1, TMEM160, ST6GALNAC1, TAF10, SNX27, BRPF3, EMC7, ANKRD7, RASA2, ITGA6, DNASE1L3, SUB1, P2RY14,
WRNIP1, CSGALNACT1, DENND11, THEMIS, FAF1, PAK1, KAT2B, CCDC28A, FAM9B, CRBN, ARMH3, CD101, RHOF, BRCC3, LYVE1, RPL3L, BMAL1, TAS1R1, MAPK9, ANAPC2, THNSL1, DCP1B, C7orf57, ELK4, MTTP,
RIC3, FAABTP, HECTD3, TAP1, TTYH3, TRIM3, ABHD17C, TRAJ9, AMBRA1, ARID3A, SLC35E3, KLK10, PPM1M, ACSL6, GPA33, IL6R, ADAM19, DTD1, LIG4, PML, IGF1, ZHX1, LSS, PAQR8, RIOK2,
PHC1, LIN7C, SLC16A14, FAM151B, CMTM6, RSRP1, ITGA2, TSPAN33, TSSK6, HPS3, NUP54, ETHE1, OSGEP, ST3GAL3, SLC12A1, LHPP, BAALC, UNC79, GRAMD1B, BLOC1S6, MAP1S, KICS2, CMC2, GDF1, EFHD2,
ZWINT, PROCR, RS1, JUP, CHD8, PARP2, ATPSCKMT, CCDC169, MESP1, TNRC6C, BRPF1, PM20D1, DSEL, PMM1, ZFYVE27, MOB3B, SF3B5, PHF11, TERF2, KMT2B, AHCYL1, C9orf72, FGF22, PPARD, TRIM2,
RAB8B, MGAT4B, SLC22A13, KRABD3, RORC, MFN2, COQ8A, NPEPPS, USP51, SGCA, FAM182B, GGN, GAN, B4GALT7, RTF1, SUCLA2, MAGED2, FUCA1, ZBTB11, CYTH2, ZNF414, ZP3, HEXA, PLCD1, DNAJB6,
SNTB2, ESS2, ALDH18A1, PTCD3, MCOLN1, DTX4, SERPINB9, C20orf144, GFOD2, CFAP36, USP22, SLC39A14, PTAR1, ADGRG1, CD70, PMEL, CDK2AP1, RMND1, ERCC8, DHX38, AXL, PGK1, SARM1, TNFRSF1A, LCE3D,
CEP170, NRBF2, LNX2, MAP3K6, PRNP, NAGLU, ODR4, TMED7, PROSER3, PDCD5, OGDH, MAP2K6, RAP2C, PANK1, SH3KBP1, ARFGAP2, ABCC10, POLD3, MYH15, DCAF13, SUMO3, LTA4H, MAN1A2, SEC11C, EPHA5,
NUDT19, SLC41A3, OR3A2, XRCC4, SELENOS, BTD, ZNF497, DAB2IP, PACS2, TLCD1, SFR1, FBXO9, L3MBTL2, PIH1D1, ACADVL, VWA1, TEX261, SLC66A1, JPT2, EOLA2, SEMA6C, LPCAT4, VDR, IER2, ZNF629,
NDUFA13, UBE2E3, HIRIP3, POLD1, AAGAB, SLC26A11, AP2B1, ZNF843, NRM, ARGLU1, TET3, TATDN3, MPG, ZNF93, UBA52, GAS2L3, FBL, VEZT, FBXO41, SS18L1, MSH2, ZBTB14, VPS33B, WDR18, MAP3K7,
CACFD1, THEM4, TRMT61B, GPR62, SYVN1, HMGB1, LCA5, NUDC, LAG3, TMEM52, NAIF1, SPINT1, EEF1A1, FGFR1OP2, EPHB1, TTC19, MAPRE2, NOB1, FEM1C, AHDC1, CNNM4, MT-ND5, SKA3, GBP5, CP,
TMEM267, FOXO4, ACOT11, XYLB, SLC35B1, GRIK4, MYMK, EGLN3, INF2, MRPS2, IFITM2, FHAD1, HLA-DRA, RESF1, TMEM40, MSANTD1, RNASE11, BAHCC1, CALCRL, GPR101, HMOX2, SOWAHD, TMEM60, IQCK, GZMH,
GSDMD, CIMIP5, ZNF71, FAS, FAM135A, SLC35F3, EXO5, NANOS3, BCLAF1, IPCEF1, MIA-RAB4B, RBFA, LYSMD4, LRRC1, FBXL18, TP53INP2, ATOH8, RFC4, CD46, IFT27, SEZ6, RALY, LMO7, DUSP4, SCML4,
SEPSECS, IER5, ANAPC4, SIGLEC9, DOLPP1, CBLN3, TIFA, PLCG2, HPDL, SRGAP2, GARIN4, PRSS27, NKAP, DENND1B, MAJIN, PRPF8, TMEM256-PLSCR3, YPEL2, ZNF501, C11orf24, ANGPT2, PVR, ZSCAN21, FSD1L, ARAP3,
MAP1LC3B2, OBSCN-AS1, MOB1A, VASP, C8orf88, SRSF10, RHOBTB3, KRT7, RNASET2, SERPINH1, ZNF345, OSGEPL1, MBD3L1, TXLNG, ATF7IP2, B4GALNT2, ADGRB2, DUSP1, RAB3C, FMNL2, ZNF233, CYP4F11, PDK3, TMEM68, SSBP1,
TK2, PRXL2C, CLIC5, FHIP2B, AP1G2, AKR1D1, PRICKLE4, TRIM61, OTULINL, RMP64, LRRC4, CAMKK1, MRPL39, YTHDC1, ARSG, FHOD1, LRRK1, DNAH8, SRP68, C16orf46, ZNF174, ZNF674, GTPBP8, CFB, FANCG,
PPP1R12C, MAP4K2, PELP1, DCK, MON1A, GGH, ZSCAN20, CAVIN3, BTN3A1, CASC3, SPNS2, CHID1, MTERF3, PPP2R5A, DLG2, ANKRD40, IRF8, TIPIN, SLC25A25, ACTR1B, MB21D2, BCL7C, PXMP2, B4GALNT1, TRIO,
MANSC1, IMMT, WDFY3, WASF1, SYNM, TTC7A, FGD3, TOB1, RPGR, NRAS, ARHGAP33, PRKCE, PET100, TSSK3, CYBA, TMEM179B, MPV17, SPATA33, NHLRC4, STRIP2, WDR53, KLHL6, TRAPPC1, NRGN, IGF2R,
CAPN10, DHX30, ZNF33A, AGFG2, NCAPG, H2BC15, VPS26A, RNF222, ALKBH6, RBM23, BTBD2, DNMT1, FAM161A, B2M, RNASEK-C17orf49, GMEB1, ZNF576, PLEKHM2, ACTR8, ZNF835, BAX, GPR107, ZNF836, RARA, TESMIN,
SIKE1, LOC102724159, FRG1, EIF2AK4, PRDM11, OTUD7B, PNMA1, KLF6, ABCA5, RDH12, MORC2, SLC25A39, SGMS1, SNX6, DNASE2, BCL2L1, CSNK1E, SLX9, ZNF354B, PARP6, CHRNA5, ZNF333, PXYLP1, YLPM1, ZBTB48,
SF1, PPP4R3A, VPS4B, CAMKK2, DPH5, TMEM184A, SORCS2, CAPS, YPEL5, FAM222A, AGRN, MRPL54, PSEN1, PRPS2, NUDT4, HACE1, HAUS1, FAAH2, CAPN5, GIT1, GSTCD, ERI2, AK6, ADGRA3, SULF2,
SFXN4, PDE8A, UBE3A, CD53, FAM228A, CHDH, TRAV5, MFAP3, FN3K, N4BP3, QTRT1, SLC10A7, AK5, ZKSCAN2, CCDC13, C2orf76, ZFYVE19, TMEM268, MRPL49, FLVCR2, TSEN15, GID4, ZNF830, RAB34, PGBD1,
SYNJ2BP, PITHD1, ACAA1, ARL3, HECA, ZNF846, RNF185, TBPL1, RTEL1, SECISBP2, NDUFA6, CSTF2T, CCDC78, SERAC1, DST, CDK11A, UGP2, TRAJ33, PHLDA2, CDH3, C1QC, VWA8, DNAJC25-GNG10, SPATA13, TTC21B,
COL23A1, KAT14, CBLB, KRABD5, FBXO30, CORO1A, ZC3H8, EIF5B, DHX16, ARPC5L, EXOG, ADAMTS17, LAMB1, DGKQ, NFATC1, PUS7L, INPP5K, DOLK, RPL32, STARD5, AP3S1, BOLA1, USP46, AP3D1, GPHRA,
FRMD6, RADX, COX10, ARHGDIB, KCNA3, PRDM6, ZNF562, YES1, CIPC, RAB19, C1QL4, CDC26, GALR2, TMC6, WDR91, TST, BTLA, CEP192, UPP2, FANCD2, CYB5D1, CDK9, PRRG2, ZNF320, SLC35E1,
CYP1B1, LMAN2L, PDCD2, GID8, CD27, TMEM91, SF3B6, TMC8, ZNF135, PPP1R12B, LONP1, HAP1, HERC6, SRRT, PRRC2A, PTPN9, STX8, AFG1L, WDR4, RIOX2, NCK1, TMEM9B, DDX59, PUSL1, GAA,
CASP3, PKIB, SEC31B, KIF21B, SGSH, TRMO, TRDV1, CHST12, PLEKHF1, TRAM1, SH2B1, ZSCAN30, PRMT3, TRAJ28, TUT7, MAPK12, AMH, ATP9B, SKP1, EOGT, SSBP4, SLC60A1, PPP6C, NEURL2, SEPTIN10,
IDH1, SGSM3, POP4, BPNT2, UBFD1, ABRAXAS2, SPNS1, TGS1, ZMIZ2, AK2, CD74, PRKX, UBR1, ERGIC3, AASDHPPT, TUBD1, POGZ, ZNF30, ZNF225, TRPT1, ZNF416, SH2D4B, PAXBP1, TMEM168, MED14,
EMC1, NOP53, CNOT8, CFAP91, EXD2, TMSB15A, GUCD1, B3GNT4, CDAN1, ERFL, SLC39A7, RPRD1B, SNX11, CDH1, JAKMIP2, SMIM36, SPOUT1, SMARCAL1, GSTA4, TOB2, SKIC3, PLTP, DOCK11, ZBTB42, TRAJ11,
TBX3, NIBAN2, TMEM167A, DYNLL2, CNGB1, MPZL1, CASK, COX7B, SPAG7, APOE, KLHL17, SDHAF4, PLEKHG5, FOXO3, WDR43, LRP1B, CCDC62, NOP16, ARAP1, KCTD6, CCDC85C, DENND5A, RNASEH1, DHRS4, B3GALT2,
SPACA6, MIF, FOXN2, MCUR1, H2BC3, HIGD2A, LRRC8A, ROGDI, RPA3, NDUFA1, CEP68, KNTC1, TREML2, FAM171A2, CLPTM1, POLH, CHAC2, CDC25A, USF3, DTL, QRSL1, POLR3E, TGFBI, TBC1D15, COIL,
IRF3, RCSD1, RABEP2, GLIPR1L1, RNF26, BAK1, ASCC1, PPFIBP2, MMP11, CWC15, LMNB1, TM2D2, KHDC4, ZMPSTE24, CDC42EP1, ACP5, TMEM71, ARF5, GALT, NDRG3, UBE2J2, TIPARP, SKIDA1, TPST1, CEP85,
TMEM38A, GK, ZNF408, USP32, MT-ND4, SDSL, CD9, GRN, SLAMF6, CC2D1B, CAMK2G, CALU, CYP2D6, ERG28, DHDH, NOSIP, ECH1, LNPEP, IGLV1-47, CEP97, TNFSF13, SLC39A3, IPO7, HDDC3, GBGT1,
GPR153, VAV3, KRT4, GIPC1, GOLT1A, DCDC2B, DBNL, SPTSSA, TGIF2-RAB5IF, SF3B2, CLDN4, ZNF337, EP400, ZC3H12D, GSDMA, FBXL13, HLTF, TTC16, NMD3, B4GAT1, SPTLC1, ZNF668, AGBL5, NUTF2, DMAP1,
HIF1AN, MAP2K5, LHX4, THRA, NOL4L, CHIC1, TREM1, MRPL48, NYAP1, APEX1, NDUFB8, MEI1, FUBP3, STYX, TTK, HLA-C, TRAV20, RFX1, KIAA1958, CBX4, KCNN4, GCDH, WDR6, VAPA, ENTPD1,
NKX3-1, SLC35A4, OAS3, SLC12A5, EXD1, PMS2, HSPA13, ZNF781, SERPINB5, PSMC3, MRPL13, SND1, RPS6KB1, GSN, RNF41, POLE3, SMPD3, PTPN2, CNIH4, SCMH1, OTUD3, RCL1, LRAT, IFT80, WNT10A,
OCC1, PKHD1, HEMGN, CCR5, PER3, DNAJC7, GLI4, NELL2, CEACAM21, GPX3, DDX21, QSER1, SAFB2, KLLN, CALHM6, CAPRIN1, DELE1, ZNF142, TARDBP, ZNF563, ASCC2, DCAF6, ARHGEF19, PTGS2, MIS18BP1,
STAT2, MZB1, EIF3L, PLAAT2, CARMIL1, ARL6IP1, TRBJ2-1, PLOD1, FOSB, PEDS1-UBE2V1, TMEM263, YY1AP1, CD248, NUDT21, FXR1, ACSL5, TCF25, ZNF764, CARF, STK4, CA14, RAB5B, RSRC1, ZNF100, ARV1,
WNT11, USP24, ABCD4, DRC12, RAB3GAP2, POU6F1, COX5B, RFC1, SPATA2, TXNL4A, ERV3-1, ZBTB8A, ASTE1, ZNF485, KIF5B, DAD1, HNRNPDL, FSCN1, ERMN, MDM2, PLK1, PRPF4, MGST3, ORC1, ARSA,
FZD7, TMEM101, PALM2AKAP2, TNFSF15, BCL2L14, FADS3, FECH, MEST, ARFGAP1, MED28, SLFN12L, CEMP1, KRT1, NPC2, ATAD1, MEF2B, GRINA, PLOD3, RNF130, AIFM3, RPL17-C18orf32, RMND5A, GGPS1, RBCK1, PTPRF,
SLC35A3, NISCH, FANCM, GRK3, DEAF1, RANBP10, AIP, CDKN3, FMO4, RNF11, CNOT6, PSMA2, SNRPD2, SMG8, KTI12, PTP4A1, ZBTB41, NRIP1, RPF2, PCOLCE, IL11RA, MSH6, UBL3, COPZ2, GRSF1,
IL1R2, ADAM8, ATP6V0A1, EEPD1, DNMBP, TNRC6B, PCM1, E2F7, ZNF148, CLIC1, ADHFE1, SRPK2, TLE5, PPIE, NR2C2AP, TRAJ52, NFKBIE, SERPINA1, RWDD3, GSTM4, VGLL4, RPS6KL1, EEF2K, TMEM94, RSPH3,
FAHD2B, GNG7, HJV, SFT2D1, BDH2, FLT3LG, PIAS3, ENPP3, ARHGEF25, RBM12B, ZNF347, TRIB3, ATP5MC2, GMFG, RNASEL, AVPI1, EML4, ITGB3, KDM5B, HECTD1, PPP1R37, APOBEC3B, SLC25A22, WDR26, SLPI,
GNB1, EIF2AK2, CDKN1A, ZC3H4, PLD6, ST18, VCPIP1, RAB2B, ANO6, SIRT3, TRAJ43, FCHO1, FH, FBXL19, ELF1, PHYHD1, USP19, FANCB, ZNF273, TMEM130, LHX5, RILP, SPNS3, SHLD3, U2AF1L4,
RPA1, INKA2, IFNGR1, CD226, NR3C1, MISFA, PPM1B, ATF7IP, CYP2D7, BTG2, ZNF599, ROBO2, ZNF418, MARCHF9, RDH14, DYNLT4, TRBJ1-1, HAAO, DPY19L2, LIMK1, ZNF521, UBALD2, TCIRG1, NMB, PIK3C2A,
CDC16, NDUFS2, PLEKHO1, IFT81, COMMD4, ATL1, OAS1, NCKAP5L, MAGIX, HLA-A, HNRNPA2B1, LRP1, TRMT112, PIK3C3, HACD3, ZNF280D, GPR65, FBXW8, NEDD4, RTP4, AXDND1, MSN, ANKRD17, PHKA2, ZNF324,
HACD1, PRPF38B, POLE4, ID1, TPD52L1, TTC32, YJU2, POP1, TRIM46, FUT4, NOL6, CSTF2, MTFMT, EXOSC6, H1-5, FBXO16, ACSS1, ANKEF1, GINS4, GNG4, LIMK2, TNK2, SUPT6H, BRINP3, PARP1,
STRADB, PCNX3, MAP3K7CL, NUDT14, KIAA0319L, HNRNPUL2, ARVCF, ABT1, POLR2G, INTS6L, SFI1, DDX46, ZNF33B, SHPK, CDKN1C, UBQLN2, DMXL1, NACC1, ATP5MG, ZBTB24, KRT78, SLAMF1, PCGF3, METTL26, CRACR2A,
ABCC3, NBPF3, TMEM255B, CEP350, KANTR, SCLT1, KIAA0408, ORMDL2, RICTOR, SLC9C1, ACY3, SMYD5, MTFR2, SNX13, MLLT11, FAP, C18orf32, DDX56, TCAIM, NEK4, POGK, FAIM, PHF6, SPDL1, PCGF5,
DEPDC1, LANCL1, F5, GABPB1, RPP25, C3orf38, BRD9, ZBTB10, THBS3, INSRR, PTPRE, GALC, TXNDC12, NSD3, SMARCD3, SRGAP2C, GDAP2, KAT6B, HK2, TRAPPC12, CSRP1, GRHL1, SEMA5B, FRAT1, TXNDC16,
COP1, SEMA4B, NAA50, NTNG2, NDUFB11, OAZ3, CTXN2, WDR19, TNKS2, ATRN, USP13, FAM217B, RPS11, PRCC, AMZ1, NBDY, ZHX2, LTB4R, UST, DHFR, POLA2, CUL3, CD40LG, MBD1, RALGAPB,
RTTN, RAB3IP, RHOG, PPARGC1B, LDHA, METAP2, DUSP2, PUM3, DNASE1L2, TRAF3IP2, DNM2, DNPH1, N4BP2, GSPT1, KLRD1, POLR2A, GNA13, HNRNPH2, SP7, ANXA2, PHKA1, RMC1, PJVK, SMARCD2, HDGF,
SUOX, DRC4, SPOPL, NECTIN2, JOSD1, SPINK1, LRRC27, EMC8, TEKTIP1, ZCRB1, SREBF1, UBR4, FBXO22, ITGA4, PRKAR1A, HLA-DQA1, FARSB, JDP2, XXYLT1, RAD9B, XRCC2, ARHGEF2, ARPC5, CIITA, EDF1,
KRABD2, HSCB, HBEGF, LDLR, PDGFB, GTF2H3, PCED1B, CHP1, SNX33, CFAP119, GREM2, CD247, TCEA1, TP53I3, RFTN1, PCCA, TELO2, AEN, TUT1, ZNF620, ANXA5, IRF4, KDM5A, TCEAL4, SMYD4,
ZXDC, LCORL, MIX23, GABPB2, PTGER1, PC, LMNTD2, DDR1, TRAV3, FIS1, ZNF25, NBPF26, ZC3H15, KRT10, DUS2, TRAJ18, MTERF1, NOP2, RASAL3, TXNDC5, UBE2D3, DEFB134, TUBB4B, ZC3H6, MTRNR2L1,
KYAT1, DOK5, MRPL17, FBXL8, BRD2, CTDSPL2, ZNF528, GLB1, MRM3, SPATA2L, NLRX1, MARCHF2, EGF, TOR2A, ENSA, TLE1, BRAP, GSTO2, CARHSP1, ERVMER34-1, MAMSTR, PFDN5, WDR48, TRIP12, IMP3,
FAM187A, NIFK, USO1, TRAV29DV5, GPRIN1, ZNF845, BOD1L1, CTSD, TBC1D25, PCGF6, SCAMP5, ST3GAL4, TNKS, PPP3R1, TCP11L1, GALNT11, ZYX, NSUN4, AP3B1, S1PR3, MZF1, DGUOK, KCNG1, MYO9B, TGFBR1,
LRRC41, COG2, ZNF681, CASP4, HIVEP1, ERBB2, IGLV1-44, FBXL22, MUCL1, TMEM184B, TMF1, MTA2, BPNT1, CTC1, ZNF117, USP11, NARS1, TRAV22, SLC37A1, H2AC4, EID2B, EFR3A, IFITM3, UBE2E2, TRABD2A,
MRE11, GPN2, TMBIM4, UBA3, VPS36, DNAI7, CCDC148, C1QL1, CISD1, WDR37, COQ7, CCDC121, KDF1, PLXNB1, PPHLN1, SBF2, THAP10, TOPORS, DAG1, DCAF12, MTNAP1, RNASEH2B, ANKRD22, LAMTOR1, CCNL2,
ZNF621, TMEM186, MMP15, ACTR3, KBTBD7, TRMT1L, GOLGA7B, TRAJ6, ZBTB7B, PRR7, SLC6A9, UQCRFS1, LASP1NB, DRC8, CD7, TMEM170A, SNPH, VMP1, UROS, PEF1, TCTA, COL19A1, MAFA, CCR2, CD2AP,
C1orf122, CDK7, TNFRSF10D, PPP1R3C, PKD1L1, GAPDH, RRAS2, KXD1, NCOR1, KBTBD8, HACD2, TBKBP1, PSMB5, EPN1, MCC, ENO3, CEP164, NSA2, JRKL, SYNJ2BP-COX16, PLEKHG1, CCZ1B, SPATS2L, FDFT1, H2BC9,
SGPP2, STXBP3, NAT10, MTRF1, SP5, FGF8, EIF2B4, SYS1-DBNDD2, SGSM1, RPS4Y1, NUCB2, CIP2A, CHRM1, ATP1B3, ZNF184, TRAPPC6B, WIZ, CENPP, UTP20, SLTM, HAS2, XPA, ENTREP3, TSPAN13, RSL24D1

Transcription factor: MAF (MAF bZIP transcription factor)
